Organism: Homo sapiens
Source: miEAA, miRTarBase mature

microRNAs (52):
- hsa-miR-103a-3p
- hsa-miR-103b
- hsa-miR-107
- hsa-miR-1206
- hsa-miR-130b-5p
- hsa-miR-1468-3p
- hsa-miR-15a-5p
- hsa-miR-15b-5p
- hsa-miR-16-5p
- hsa-miR-195-5p
- hsa-miR-204-5p
- hsa-miR-2054
- hsa-miR-211-5p
- hsa-miR-216b-5p
- hsa-miR-2276-3p
- hsa-miR-302f
- hsa-miR-3124-3p
- hsa-miR-330-3p
- hsa-miR-3613-3p
- hsa-miR-376a-3p
- hsa-miR-376b-3p
- hsa-miR-424-5p
- hsa-miR-4310
- hsa-miR-4446-5p
- hsa-miR-449b-3p
- hsa-miR-4524a-5p
- hsa-miR-4524b-5p
- hsa-miR-4753-3p
- hsa-miR-4755-5p
- hsa-miR-4756-3p
- hsa-miR-4772-3p
- hsa-miR-497-5p
- hsa-miR-5006-3p
- hsa-miR-503-5p
- hsa-miR-513b-3p
- hsa-miR-518a-5p
- hsa-miR-527
- hsa-miR-548aj-5p
- hsa-miR-548aw
- hsa-miR-548c-3p
- hsa-miR-548f-5p
- hsa-miR-548g-5p
- hsa-miR-548x-5p
- hsa-miR-606
- hsa-miR-607
- hsa-miR-623
- hsa-miR-646
- hsa-miR-6832-3p
- hsa-miR-6838-5p
- hsa-miR-6853-3p
- hsa-miR-7157-5p
- hsa-miR-8068

microRNA set: HCFC2
